Organism: Mus musculus
Source: miEAA, miRTarBase mature

microRNAs (1):
- mmu-miR-24-3p

microRNA set: Camkk1
